intellectual developmental disorder with short stature and behavioral abnormalities
Homo sapiens, Rat Genome Database disease ontology annotations

A syndrome characterized by intellectual disability, global developmental delay, short stature, aphasia, and hypotonia that has material basis in homozygous or compound heterozygous mutation in the IQSEC1 gene on chromosome 3p25.2-p25.1.

Identifier: DOID:0111674
Synonyms: IDDSSBA
Parent terms: is a autosomal recessive disease; is a intellectual disability; is a syndrome; is a Dwarfism
Evidence codes: IAGP association of genotype and phenotype

Genes annotated directly (1):
- IQSEC1 (IQ motif and Sec7 domain ArfGEF 1): IAGP from ClinVar; IAGP from OMIM; IAGP from ClinVar PMID:25741868
